KAT7
Homo sapiens, Harmonizome dataset MSigDB Cancer Gene Co-expression Modules

K(lysine) acetyltransferase 7.  (NCBI Entrez Gene Database, 11143)

Link: http://www.broadinstitute.org/gsea/msigdb/cards/MORF_MYST2
Set type: co-expressed gene
Association: gene-gene associations by co-expression of genes across collections of microarray samples
Measurement: gene expression by microarray or RNA-seq

Genes (258):
ACBD6, ACSL3, ADCYAP1, ADNP, AFG2B, AHDC1, AIF1, ALDH4A1, ANKRD17, APOBEC3C, ARAF, ARID1A, ARL5B, ARL6IP1, ARVCF, ATP1B2, B4GALT3, BRD2, BRPF3, BSDC1, BUD23, C2CD5, CAMK2B, CAND1, CCDC82,
CDIPT, CEACAM4, CEBPG, CELF1, CEP170, CHD9, CHTOP, CNOT4, CNOT7, CNPPD1, CNTN1, COMMD9, CRNKL1, CSDE1, CSRNP2, DCAF7, DCTN4, DFFA, DHX36, DHX40, DMTF1, DNAJC8, DRG2, DYNC1I2, E2F1,
EFNA3, EIF4ENIF1, ELP1, EPC2, EPM2AIP1, ERG28, EXOC5, FAM168B, FAM8A1, FBRSL1, FBXO3, FBXO30, FN3KRP, FOXJ3, FOXO3, FZR1, GATC, GIGYF2, GNL1, GPR161, GPR35, GPRIN2, GRK2, GRM4, GSK3A,
GSK3B, GTF2F1, GTF3C4, GTPBP1, H3-3A, HECTD3, HIPK1, HMG20A, HNRNPH3, HNRNPK, HNRNPR, HSBP1, IDH3G, IGHMBP2, IGSF9B, ILF3, INPP5K, IPO7, IPO9, ISCA1, JKAMP, KAT6B, KAT7, KDM3B, KIDINS220,
KIF21B, KLHL11, KLHL42, KMT2E, KPNA3, LEMD3, LGALS9, LILRA4, LMNB1, LPAR2, LUC7L3, LY6G6C, M6PR, MAN2C1, MARCHF6, MC2R, MED13, MED17, MEX3C, MFAP3, MTMR3, MVK, NAA25, NAA30, NAB1,
NCAM1, NCKIPSD, NCOA5, NFYA, NGRN, NHERF2, NPPA, NR1H2, NSD2, NUDT3, NUDT4, NUP133, ODF1, ORC1, PAFAH1B2, PAIP1, PAN2, PARP6, PATZ1, PCBP3, PDPK1, PEX10, PFKFB2, PGRMC2, PHACTR4,
PHC1, PHF10, PHF2, PIM1, PKNOX1, PNMT, POGZ, POM121C, POU4F1, PPIG, PPM1D, PPM1E, PRKCSH, PRKRA, PRPF8, PRPH, PRRC2B, PSG1, PTBP2, PTGER3, QSER1, RABGAP1L, RABGEF1, RABL2B, RALGAPA1,
RAP1GAP2, RASSF7, RBFOX2, RBM25, RBM4B, RBM8A, REPIN1, REPS1, RMDN3, RPL22, RPL7L1, RPS27A, RREB1, RXRB, SAP130, SCARB2, SETD5, SF3B4, SLC12A4, SLC25A29, SMAD5, SMC3, SNRNP200, SPAG9, SPAST,
SPPL3, SS18L1, STRN4, SUN2, SYNC, SYNCRIP, TADA1, TARDBP, TENT4A, TMEM237, TNK2, TNP1, TNPO1, TOMM70, TPMT, TRAPPC6B, TRIM13, TRIM58, TSPO2, TUB, UBE2E3, UBE2K, UBE2N, UBE3A, UBE3B,
UBR7, USP11, USP19, USP22, USP33, USP37, VAMP1, VEZF1, VPS26B, WBP11, WHR1, WNT10B, XRCC2, ZBED1, ZBTB33, ZBTB5, ZFAND3, ZFAND5, ZFP14, ZFPL1, ZFTA, ZMIZ1, ZMYM2, ZNF157, ZNF273,
ZNF337, ZNF384, ZNF462, ZNF529, ZNF566, ZNF655, ZNF84, ZSCAN21
